# Perniosis

Organism: Homo sapiens
Source: Enrichr library Rare Diseases AutoRIF ARCHS4 Predictions
Set type: genes associated with a disease
Resource: https://amp.pharm.mssm.edu/geneshot/

Genes (200):
HELZ2, TYMP, PARP12, HK3, PTPN6, ADCY7, IFI30, LILRB2, PIK3AP1, ARID5A, NCF2, AOAH, CTSS, ARHGAP27, LAPTM5, LILRB3, HCLS1, RPS6KA1, MAN2B1, NINJ1, IRF7, GMIP, TCIRG1, PPM1M, PSAP,
IRF5, ADORA2A, RASSF5, CAPG, MGAT1, ACSL1, CSK, SBNO2, RELT, RIN3, LCP1, GPR132, TRIM25, CREG1, RELB, SLAMF7, VAV1, LILRB5, GRK2, CCR1, OAS2, NRROS, TGFB1, AP5B1, EFHD2,
GRN, SIGLEC1, CTSB, TYK2, MYD88, SH3BP1, IL10RA, SQOR, DOCK2, TPP1, LILRB1, THEMIS2, CD163, NFKBIE, LCP2, ADA2, ARHGAP4, STAB1, ARHGEF2, ARHGAP45, LGALS9, CD53, HLA-A, DHX58, KCNAB2,
AMPD3, HCK, FMNL1, PIM3, IL1RN, STXBP2, ARRB2, MPEG1, EMILIN2, CYTH4, C5AR1, NLRC5, TOM1, PARP10, RHOG, TNFSF13, SPI1, FCGRT, TNFRSF1B, GM2A, EHD1, CHST11, ARHGEF1, CEBPB, PIK3R5,
TNIP1, STAT6, IL17RA, MYO9B, OGFR, STX11, ITGAX, LYN, SLC43A2, LILRB4, FERMT3, PTAFR, BCL3, GAA, CTSZ, TBXAS1, FGR, CCR5, TRPM2, LAP3, ACP5, ADAM8, MSC, C1QC, VASP,
RAB7B, TRAF1, C3AR1, PLAUR, PLEKHO2, CYBA, CCRL2, CD86, RNF19B, ELF4, MX2, ARHGAP30, UNC93B1, PFKFB3, TNFAIP2, NFKB1, ICAM1, HLA-B, MMP19, GNAI2, PLCB2, TLR2, LILRA6, C1QA, CD68,
ADGRE2, CD4, GRAMD1A, EML3, CYBB, GBP2, NOD2, WIPF1, CSF1R, TLR8, FTL, TYROBP, TNFRSF14, NFKB2, ZC3H12A, SLC15A3, PPP1R18, AIF1, SIRPA, APOBR, SPHK1, NPL, LSP1, SUN2, NCKAP1L,
SIGLEC9, PARVG, GPR84, VSIG4, OSCAR, PILRA, IFNGR2, LITAF, NCF4, RAPGEF1, MMP9, SMAP2, WAS, PRKCD, ARAP1, TAP1, MYO1G, IL6R, FCER1G, TICAM1, CYTH1, STAT5A, PLEKHO1, GPSM3, HLA-E
